Organism: Homo sapiens
Source: ChEA3 tissue library, cervix
Content: genes co-expressed with the factor in samples of this tissue

Co-expressed genes (300):
PAXBP1, NUFIP2, PRPF39, SRSF11, ZC3H11A, THOC1, SLC5A3, PTCD3, NKTR, CDCA7, PRP4K, ZGRF1, DMXL1, CREBZF, RP11-474D14.2, LUC7L3, SLC25A36, HNRNPH1, FNBP4, DENND11, FBXO9, ZDHHC23, HNRNPDL, TTC14, PNISR,
RP11-568G11.4, TCERG1, PTAR1, RP11-192M23.1, RP11-536L3.4, RLIM, FAM76B, MTERF2, ADAT2, FUBP1, TLCD4-RWDD3, WDR11, SETD6, TEX56P, PRKAA2, TIA1, MAT2A, ZRANB2, CCAR1, SCML2, TARBP1, ZXDA, SLF1, ASB14, DGKE,
PANK3, CPSF6, ZFC3H1, PTPN4, YOD1, YTHDC2, MRE11, ZNF451, ANAPC5, REV1, RBM26, RBM12B, RNPC3, TRAF5, RBAK, THOC2, ZNF248, SRSF2, BRWD1, SCML1, RP11-175P13.3, EZH2, ATAD5, ZXDB, DNA2,
RCOR3, MPHOSPH9, ZBTB33, FHIP2A, MTX3, SAGE1, SLC25A27, ARGLU1, SCO1, ZKSCAN8, ALG10B, DDX17, SLC11A2, MFSD8, UBE2G2, CH17-258A22.4, OTUD3, MTF2, PHIP, U2SURP, TRIM33, GNL3, PRTG, MYSM1, CLHC1,
SASS6, FASTKD1, ZNF207, ZBTB34, TUT4, AHSA2P, UBN2, NTAN1P2, ACAD11, POTEF, MKLN1, FBXO43, ZNF449, RP3-408N23.4, PDE4D, TRMT13, USP45, PDE8A, ZNF326, VCPIP1, ZBTB37, RBM6, DNM1L, EWSR1, CCT6A2P,
CEP290, CRYGS, ZBED5, SLC4A7, TAS2R20, CCDC66, AP000866.1, RGPD8, ATP5F1AP10, RP11-777F6.3, PLEKHA8, TAF1D, TEX15, KNTC1, ANKRD20A8P, PURA, XPO4, ZNF621, CSPP1, CRYZP1, RNF169, MRPS25, POLG2, FAM185A, ZNF623,
NAA25, SRSF1, RAVER2, PPP1R15B, CAPRIN2, CEP57, DCAF4L2, MBTD1, ZFP62, NSMCE4A, SENP6, ZNF749, WDR35, LRP6, RP11-114F3.5, CEP152, SMCHD1, ANAPC4, FRA10AC1, PDE7A, FAM185BP, EFCAB7, HECTD2, PAIP1P1, SAMD8,
MON2, TLL1, PRPF38B, PKN2, TASOR, USP33, NEU3, CENPF, DDX46, KLHL15, PIK3C2A, ATM, ZSCAN9, OGA, NHLRC2, SNX13, RANBP6, PRPF40A, CEP95, ACKR4, IGHVIII-44, ETAA1, RPL31P50, TRPM7, ZSCAN29,
CEP295, CCNYL2, TUBE1, SREK1, TTC17, NBPF8, CAPN7, NR2C2, ZZZ3, RP11-1070B7.3, ARHGAP21, RBM25, TPR, NUDT13, FZD3, GOLGA2P5, RP11-562I5.1, FRG1FP, PHF3, ZNF572, WDR33, NAA16, SFMBT1, SNAP25, ZBTB5,
AHCTF1, UBR5, OR7E162P, ATR, ATL2, RP11-737O24.3, GOLGA4, FAM219B, PRKD3, CEP97, USP34, AC000081.2, FANCB, ETNK1, RHOT1, TAS2R15P, RP11-266L9.3, VWDE, MSANTD2, BTAF1, AC013267.1, CCDC54, KHDC4, TTC21B, ZNF678,
CELF1, WDR19, RP11-210N13.1, KITLG, SRGAP2C, FRG1GP, PTPDC1, GCNT1P1, SHTN1, AC026348.1, RP5-966M1.5, RANBP2, TAS2R6P, ZBED6, ZMYM2, SLC16A6P1, AC024937.6, ALPK2, NEMP1, PHB1P9, SUPT7L, LGR4, NDUFAF7, GK5, TOR1AIP2,
PMS2P3, EEF1AKMT2, PTBP2, SKIC3, PRR14L, BIRC6, UBA5, LETMD1, SUGP2, AC006130.4, FBXL4, NANOGP6, VPS13A, ZBTB26, ZNF680, NAPB, ZC3HAV1L, TPP2, GOLGB1, PAN2, CMTM4, ERCC3, PHOSPHO2, METTL4, C20orf202

Transcription factor: NR2C1 (nuclear receptor subfamily 2 group C member 1)
